Organism: Homo sapiens
Source: ChEA3, ARCHS4 co-expression library
Content: the 300 genes whose expression follows the factor's most closely across public RNA-seq samples

Co-expressed genes (300):
VSX2, NEUROD4, ILDR2, SLC1A7, NRL, ANK2, KCNA2, SV2B, PCBP4, GNB3, OTX2, CDHR1, LGR4, TMOD2, CADM2, RCVRN, AIPL1, KALRN, KIF1B, FAT3, IMPG2, MAP2, PDC, NAPB, CLASP2,
RP1, NCAM1, CRX, SLC6A17, ABCA4, RIMS3, ADCY1, RAB6B, ATP1B2, ATRNL1, KIF5A, NBEA, PTPRD, CREG2, SNAP91, SYP, DIRAS2, OLFM1, RAX, FUT9, KCNB1, RBFOX1, SLC1A2, AGAP1, KIF5C,
MAP1A, CSRNP3, LRIT1, ZNF704, HCN1, DOCK3, DLG2, ADAM22, PHF24, ARHGEF9, UNC80, UNC13A, PIK3R1, CTNNA2, DLGAP1, PREPL, SCN2A, CAMK2A, RAX2, GRIN2B, APC, RIMS2, NDRG4, CADM3, GRIN2A,
CNKSR2, PNMA2, ADGRV1, SYT1, PSD3, TRIM2, CDH20, SHC3, SEPTIN3, SYT11, SYN2, DNAJC6, SULT4A1, ACSL6, FRRS1L, STXBP1, ATP1A3, BSN, PPP2R2C, DLG4, CALM1, RHBDL3, DST, SPARCL1, RAPGEF4,
SORCS1, GABBR2, ADGRL3, UNC13C, AKT3, CTNND2, MAB21L1, KIAA1549L, AK5, MTURN, RGS8, GUCY1A2, SORCS2, SCN8A, SLC12A5, CADPS, GNAO1, NLK, PEX5L, PPFIA2, RIMS1, AMER2, HPCAL4, KCNJ9, ATP2B3,
KCNS2, DCLK1, SV2A, DDX17, MAPT, SGIP1, LSAMP, CCDC88A, SCAMP5, SNAP25, TMTC2, FRMPD4, KIF1A, DNM1, ZNF365, ENO2, LONRF2, RUNDC3A, CHN1, PRPH2, BAZ2B, ATP2B2, PLCB1, AKAP11, ATOH7,
CLVS2, MYT1L, ATP9A, PNMA8B, NRCAM, MYO5A, LRP1B, ST8SIA3, B3GAT1, NMNAT2, MAPK10, PCLO, SCN3B, ARHGAP21, ADGRB3, TTLL7, CLIP3, SLC17A7, CLCN4, IDS, ATP8A2, RUFY3, AKAP6, NAP1L2, VSNL1,
WASF3, NRXN3, BRSK1, ARNT2, RASGRF2, GABBR1, ARHGAP32, CAMK2N1, RPH3A, RAB3A, GABRA4, STX1B, CAMTA1, ANK3, RGS7BP, HSPA12A, SVOP, SPTAN1, SIX6, USH2A, ZBTB18, MPPED1, CORO2B, ANKRD33B, ATP1A2,
CRB1, PNMA8A, TPPP, NFASC, ADCY2, PAK3, APBA1, FAM131B, KIAA0408, PACSIN1, SCN2B, KIF3C, ROM1, JPH4, CAMK2B, BRSK2, GRM5, BTBD8, RTN1, ERC2, TTC3, SH3GL2, PPM1L, PPP2R2B, CPLX2,
IMPG1, FAIM2, ABCG4, SYN1, KCNC2, ABI2, ZNF483, NTRK3, MAP1B, STXBP5L, RAB3C, CA11, CDK5R1, DOK6, CNGB1, WDR17, AQP4, RAPGEF5, ADD2, TULP1, PTPN13, NRXN1, SNCB, SLC4A10, MAP6,
TUB, KNDC1, RTN3, IGF1, CNTN1, MAGI2, CACNA1F, GPR158, WDFY3, KCNV2, HECW1, AJAP1, KCTD16, RIMKLB, NSG2, MICU3, GABRG1, ANKS1B, RTN4, SYNGR1, ELAVL4, KIAA0513, VAMP2, CEND1, CACNG3,
PRRT2, DIRAS1, RXRG, PAFAH1B1, IQSEC3, RBP3, KIF3A, KIF21A, TMEM151B, FAXC, PHYHIP, GPM6A, MAPK8IP2, NCS1, GRK1, PJA2, BLTP1, KBTBD11, KCNT1, TMEM59L, NRXN2, SECISBP2L, GABRG2, ABAT, ROBO2

Transcription factor: RORB (RAR related orphan receptor B)
